protein mislocalized to nucleus during vegetative growth
Schizosaccharomyces pombe, PomBase single-locus phenotype annotations

A cell phenotype observed in the vegetative growth phase of the life cycle in which a protein that is not normally found in the nucleus is observed there.

Identifier: FYPO:0000784
Synonyms: ectopic protein localization to nucleus during vegetative growth; protein mislocalised to nucleus during vegetative growth
Parent terms: is a mislocalized protein during vegetative growth; is a protein mislocalized to nucleus
Child terms with annotated genes: protein mislocalized to nucleus during mitotic S phase (1); protein mislocalized to nucleus during cellular response to copper ion (2); protein mislocalized to nucleoplasm (4); abolished protein localization to lateral cortical node, with protein mislocalized to nucleus (2); protein mislocalized to nucleolus during mitotic telophase (1); protein mislocalized to nucleus during mitotic interphase (1); decreased protein localization to cytoplasm, with protein mislocalized to nucleus (5)

Genes whose perturbation gives this phenotype (17):
- pdc2 (topoisomerase II-associated deadenylation-dependent mRNA-decapping factor): pdc2delta (deletion, cell growth assay) PMID:28031482; pdc2-(DelC) (partial_amino_acid_deletion, Not assayed or wild type, cell growth assay) PMID:28031482
- moe1 (translation initiation factor eIF3d): moe1delta (deletion, microscopy) PMID:11121040
- hba1 (Ran GTPase-binding protein Hba1): hba1+ (wild_type, Overexpression, microscopy) PMID:12896976; caf1-21 (partial_amino_acid_deletion, Not assayed or wild type, microscopy) PMID:12896976; hba1delta (deletion, microscopy) PMID:12896976
- lsm1 (mRNA-decapping complex subunit Lsm1): lsm1+ (wild_type, Overexpression, microscopy) PMID:28031482
- pub1 (HECT-type ubiquitin-protein ligase E3 Pub1): pub1delta (deletion, microscopy) PMID:24876389
- crm1 (karyopherin/importin beta family nuclear export signal receptor Crm1): crm1-809 (amino_acid_mutation, Not assayed or wild type, microscopy) PMID:12896976
- pap1 (DNA-binding transcription factor, oxidative stress-responsive Pap1/Caf3): pap1-C532A (amino_acid_mutation, Not assayed or wild type, microscopy) PMID:12100563; pap1-C523A,C532A (amino_acid_mutation, Not assayed or wild type, microscopy) PMID:12100563; pap1-C501A,C523A,C532A (amino_acid_mutation, Not assayed or wild type, microscopy) PMID:12100563; 3 more
- mts4 (proteasome regulatory particle base subunit RPN1): mts4-1 (unknown, Not assayed or wild type, microscopy) PMID:12006658
- int6 (translation initiation factor): int6delta (deletion, microscopy) PMID:11121040
- mid1 (anillin-related medial ring protein Mid1): mid1-delta400-450 (partial_amino_acid_deletion, Not assayed or wild type, microscopy) PMID:19427212; mid1-delta300-350 (partial_amino_acid_deletion, Not assayed or wild type, microscopy) PMID:19427212
- rpt2 (proteasome regulatory particle base subunit RPT2): mts2-1 (unknown, Not assayed or wild type, microscopy) PMID:12006658
- rpn11 (proteasome regulatory particle lid subunit RPN11): pad1-1 (amino_acid_mutation, Not assayed or wild type, microscopy) PMID:12006658
- trx1 (thioredoxin Trx1): trx1delta (deletion, microscopy) PMID:22245228
- gef2 (RhoGEF Gef2): gef2delta (deletion, microscopy) PMID:23349808
- cut8 (nuclear proteasome tethering factor Cut8): cut8-563 (amino_acid_mutation, Not assayed or wild type, microscopy) PMID:12006658
- elf1 (AAA family ATPase Elf1): elf1-21 (partial_amino_acid_deletion, Not assayed or wild type, microscopy) PMID:12110682
- cdr2 (serine/threonine protein kinase Cdr2): cdr2delta (deletion, microscopy) PMID:19427212

Further genes annotated to more specific terms (13):
- alp14 (microtubule polymerase alp14)
- alp7 (kinetochore-associated protein Alp7)
- cdc45 (DNA replication pre-initiation complex subunit Cdc45)
- clp1 (Cdc14 family protein phosphatase Clp1)
- cuf1 (Cu-sensing transcription factor Cuf1)
- cut1 (separase)
- grx4 (CIA machinery monothiol glutaredoxin Grx4)
- nrm1 (protein nrm1)
- php4 (CCAAT-binding factor complex repressor Php4)
- res2 (MBF transcription factor complex subunit Res2)
- slf1 (protein Slf1)
- ump1 (proteasome maturation factor Ump1)
- yox1 (MBF complex corepressor Yox1)
